# spinocerebellar ataxia 36

Organism: Mus musculus
Source: Alliance of Genome Resources disease annotations
Evidence codes: IEA electronic annotation

An autosomal dominant cerebellar ataxia that is characterized by progressive ataxia, dysarthria, hyperreflexia, sensiorineural hearing loss and muscle atrophy, has material basis in mutation in the NOP56 gene.

Associated genes (1):
- Nop56 (NOP56 ribonucleoprotein): implicated via orthology, IEA based on NOP56 (Hsa)

Identifier: DOID:0050983
Synonyms: SCA36; spinocerebellar ataxia type 36
Parent terms: is a autosomal dominant cerebellar ataxia
